Phenotype: absent stapedius muscle
Species: Mus musculus
Database: Mouse Genome Informatics, Mammalian Phenotype annotations of single-gene genotypes
Description: missing the tiny muscle normally found in the pyramidal eminence on the posterior wall of the tympanic cavity, whose tendon inserts onto the neck of the stapes
Identifier: MP:0030158
Synonyms: missing stapedius muscle
Parent terms: is a abnormal stapedius muscle morphology

Genes whose perturbation gives this phenotype (1):
- Hoxa2 (homeobox A2): Hoxa2<tm1Ipc>/Hoxa2<tm1Ipc> PMID:7903601
